Transcription factor: GPBP1L1 (GC-rich promoter binding protein 1 like 1)
Species: Homo sapiens
Database: ChEA3 tissue library, cervix
Content: genes co-expressed with the factor in samples of this tissue

Co-expressed genes (300):
TBL1XR1, NUP43, SS18, MFN1, MFSD8, ZNF148, MAP3K2, DNM1L, CMTR2, CHUK, AFTPH, FAR1, ZMYM1, RP11-101E3.5, NAA35, SENP5, ATL2, PRPF40A, METTL4, CRYBG3, PTAR1, ETV5, NUDCD1, COPB1, MAP4K3,
ZMYM2, MINDY3, TMX2P1, CEP70, GFM2, ZC3H11A, ZFAND1, SP3, BLOC1S5-TXNDC5, PANK3, CEP290, FEM1B, CACUL1, CAND1, OTUD6B, EPS15, VMA21, PDIK1L, NAE1, CEP97, ARHGAP5, UTP6, MRPL42, AFDN, WDSUB1,
PPP4R3A, CRLS1, PPP1R3D, SBNO1, AGTPBP1, ATP11B, LTN1, SOCS4, ZNF572, POC5, ACAP2, MTX3, PANX1, OPA1, PRKD3, MAPK1, ARL5A, LRRC1, WAPL, CRKL, WDR47, PSMD14, ZYG11B, RANBP2, UHMK1,
PRPSAP2, RHEBP2, PDZD8, FAM185BP, HIPK3, JRKL, RELCH, XPO4, RP11-728K20.1, FRYL, RP11-761N21.2, NTAN1P2, NECAP1, FOXN2, PEX13, PRPF39, CSNK1G3, SKIC3, PHOSPHO2, ZNF189, SINHCAF, RLIG1, ATP6V1A, KIF3A, DOP1A,
PPM1A, ARFGEF2, HCFC2, FBXO3, DHX15, TEX10, ZNF644, KPNA1, DCUN1D1, SNX13, CCDC87, IPPK, RBM45, PSMA1, SNX14, SLC35F5, RBMXL1, NCOA3, GOLT1B, WASHC4, GTF2H2C_2, TOPORS, U2SURP, WDR43, BTBD10,
APC, ENTPD7, CDK17, COPB2, ZNF449, FASTKD1, UBR2, SPAST, ARHGAP12, EEF1AKMT2, CT45A10, DMXL1, ANAPC4, POLR2B, LNPEP, PTPDC1, SUPT20H, MARCHF7, VPS50, ZNF451, NDUFAF7, RP11-673D15.9, FAM135A, SIKE1, USP33,
SLC5A3, ZUP1, STRN3, CDC37L1, C6orf62, GUF1, XPO1, DCP2, ANKRD27, IBTK, ZNRF2, ZBTB33, ATP13A3, IFT80, SAR1A, NUP58, RANBP6, SETX, HYCC1, FRA10AC1, TBCEL, SAMD8, GNPDA2, AZIN1, SUV39H2,
SNX4, PAFAH1B2, PTS, REV1, NBEAL1, EFCAB7, ARMC8, ZNF678, ZNF680, RP3-405J10.5, BUB3, QKI, SPRED1, CDS2, MTRF1, CCDC54, PDP1, MIB1, SERTAD4, FBXO34, SPAG9, CLOCK, ZNF816-ZNF321P, MED23, WDR41,
ZGRF1, VAV3, TDRD3, RP11-1070B7.3, TAS2R43, ZNF639, UBXN7, RYK, C3orf52, KLHL11, FSBP, EPG5, FHIP2A, HEATR5B, PIK3CA, TRUB1, UBE3A, CIP2A, PPFIBP1, FAM76B, SH3YL1, SMARCAD1, GAS2L3, FAM185A, TRAPPC8,
ALS2, RP11-192M23.1, FANCL, CARNMT1, DDX52, CCSER2, CDK1, ECT2, ZNF326, RAB3GAP2, NAA30, ENDOD1, RP11-568G11.4, TIA1, MYSM1, GLMN, ENSAP2, ADAM17, KRIT1, OSGIN2, ABCB10, UGCG, PDCD2, EFR3A, KBTBD6,
NCK1, MRPL50, NAPSA, ERBIN, BRCA2, IMMP1LP1, TPP2, TRAPPC6B, BIVM, KLHL9, BBS10, SRRD, ZNF443, BRWD1, GPBP1, DCUN1D4, RIMBP3C, GEMIN2, RP3-509L4.3, RALGAPB, DNA2, WDCP, SMIM13, ZNF121, RP11-241F15.1,
MTND4P23, GOLGA4, ZNF207, GCNT1P1, NUFIP2, NCKAP1, RLIM, TRMT13, SEC22C, WDR36, ZNF24, POLE2, TMPO, AP1AR, TMEM39A, IST1, PLPP6, EPB41L4B, ZNF92, COG3, DNAJC13, FZD3, PTPN4, RRAS2, PRKCI
